# 2-iminobutanoate/2-iminopropanoate deaminase activity

Organism: Mus musculus
Source: Gene Ontology annotations
Aspect: molecular function
Evidence codes: IEA electronic annotation

Catalyzes the hydrolytic deamination of imine intermediates formed by several types of pyridoxal-5'-phosphate-dependent dehydratases, such as EC 4.3.1.19 and EC 4.3.1.17.

Genes annotated directly (1):
- Rida (reactive intermediate imine deaminase A homolog): enables, IEA

Identifier: GO:0120241
Parent terms: is a deaminase activity
Child terms with annotated genes: 2-iminobutanoate deaminase activity (1); 2-iminopropanoate deaminase activity (1)
